# superficial stratum of r7BM

Organism: Mus musculus (genes given as human orthologs)
Source: Harmonizome dataset Allen Brain Atlas Adult Mouse Brain Tissue Gene Expression Profiles
Set type: tissue
Association: gene-tissue associations by differential expression of gene across tissues
Measurement: gene expression by in situ hybridization

High expression (1643):
ZNF280C, ARID4B, HINT2, TMEM54, CATSPERD, EHMT1, OTUB2, MRGPRE, AOC3, POT1, HMMR, ADAMTS10, TMC1, MUC20, RWDD4, VWA5B1, SLC50A1, TMEM170A, ADD2, FAM167B, APH1B, LYG2, TOGARAM2, C2CD4C, RGS1,
BNIP3L, SECTM1, SIMC1, HGD, GPR19, ATP7A, ZNF341, RNF7, POLR2A, TMEM229A, OR1D2, CLPX, SLC51A, PASK, KATNA1, KIF13A, CIB2, EID1, OTOP1, ADAMTS6, IRAK1BP1, PCNX3, OSTN, HDAC10, COASY,
CCL17, LRRC8D, SURF1, GNG10, NR0B2, ELAPOR2, MGST2, ZBTB33, AP1G1, ST6GALNAC4, IKBIP, AQP5, ARL13A, TUT4, POF1B, STX19, VRK2, DUSP2, SGO2, NRBP1, NUPR2, GPR139, PIK3CA, PSME2, RPL30,
SEMA4F, COA8, PGRMC2, ZNF142, PLAAT5, VAC14, TRMT13, SNAP29, AMOTL1, ATP5MJ, WASHC5, ZNF208, ZDHHC12, TSR2, MKNK2, SLC26A3, MSH2, XRN2, CCDC38, IFI16, CD3E, SUMO3, P2RY6, IFT172, ARL5A,
MRGPRG, KLF2, GSDMD, RAB29, TLN1, FOXA3, PSME1, IFNG, ASNSD1, DAP3, TRPV1, EEF1E1, PHGDH, FAM221A, SLU7, PKDREJ, ABAT, RPL14, ACAD8, EML3, GPR155, SLC25A11, DOK1, WDR45, SLC25A14,
TNFRSF14, HSD17B2, USP40, SUCLA2, OR4B1, TAF9B, RCE1, ATP5PB, RPL28, EPHB4, TPMT, PSMA8, PAK1IP1, TCFL5, DYNC1LI2, MSR1, TTC28, SNCG, FDPS, ARHGAP42, MAPK13, DNPEP, MBP, SMU1, OMD,
GRAMD2B, ADAM29, CRBN, CCDC134, MTMR7, PACSIN3, LRP2BP, MED9, OMG, PCDHB1, ATP5MF, C2orf76, WDR73, EGFL6, DUS4L, IL33, AKAP11, OR10P1, DYNLRB1, OR2T6, UGT1A6, ZNF32, OASL, BPIFB4, MBD4,
TRAF3, EXOC6, TPCN1, AURKC, LMNA, CDKN2AIP, BTN1A1, TPST2, C10orf62, SAMD15, THAP2, GIN1, FSIP2, TAFA5, ACTR5, CDC50B, ZNF622, NIPAL4, C6orf120, GSK3B, CBX8, EQTN, FBXO41, RPS28, RNF222,
PRODH2, EGFLAM, UBXN1, LOC100505478, NFKBIL1, FN3K, SCTR, CCDC97, DPY19L4, IL1B, PKD2L1, ECI1, NDE1, PSMD14, TYW5, SLC25A31, C1QL4, SPATS1, PRP4K, MYO6, PIGF, GRINA, MYEF2, SH3RF3, DNASE1,
PARPBP, KLHL26, LRMDA, EIF1AX, SC5D, CNEP1R1, LYZL6, UCP3, ERP44, ANKRD13D, SLC24A4, JAM3, RMND5A, EZH1, ZNF567, KCNMB2, GIGYF2, DCAF10, FASTK, RPL27A, MAFK, IL12RB1, KLHL25, PRRG4, LDAH,
CLCN6, UPK1B, TAS2R41, TMEM17, KCNH8, ERH, ATPAF2, SMPDL3A, BDKRB2, MAGED1, MAD2L1, COX16, LOC730159, SEMA3B, RFC3, STRIP1, EIF2S2, SIX5, WDR18, KCNG3, TEX2, FECH, CORIN, NIPAL1, CD248,
MGAT4B, GTPBP4, SH3BGRL3, TUBA3E, TRMT10B, PSMC2, SPTSSA, CTRL, FNDC11, ADCYAP1R1, TMEM50A, MYL12B, CCT5, HYAL1, CDIPT, OR1M1, AGR2, SART3, EGFL7, RNF115, CPTP, TMCO4, TJP3, SLFNL1, GRIPAP1,
TEX11, KBTBD11, CIB3, ZIC5, NRG4, ALG2, CAB39, AIF1, NOB1, MARS1, AVEN, IP6K2, PSMB7, TRIP6, ELOF1, HAUS2, HNMT, UBE2A, STK3, SNURF, TMUB1, SPN, RNF14, PI4K2B, FBXW5,
SACM1L, KLHL5, ABHD10, FAM3C, RAB3GAP2, HTT, MAPKAP1, LY6G5C, MMP28, KEAP1, HOXB4, LUM, STUB1, CMSS1, CCNC, NT5C1B, ODF4, GJC3, RPS6KL1, MCPH1, SAXO1, COL9A1, HLX, GPR45, RRAGC,
IRF4, RBMX2, BBS2, SUPT6H, SPAG7, PYGL, SLC6A19, NACA, TULP3, PHYKPL, IL5RA, TMEM33, MCM8, LEFTY1, RPL24, NPEPL1, RBM4B, KDM2A, APOC2, EIF4EBP3, ZNF235, SFRP4, LCORL, BRME1, MAB21L2,
PEX11A, CHPT1, SLC2A4, CEP128, PSMB1, RIOX1, ADAM11, SPINT4, BNIPL, LRIG3, CRNKL1, C3AR1, CCDC110, TUBGCP6, RSAD2, SMAP2, SRSF11, PAQR7, CLSTN3, ZBTB6, QNG1, TNN, CCL2, TMEM185B, HSPD1,
MUM1, ZNF790, HPS4, SLCO3A1, LYSMD3, SNN, IQSEC1, MPZ, ARL9, PEAR1, BCAT2, PRSS58, ITSN2, CPA1, ACBD6, P2RX4, NPC1L1, METTL18, COL6A6, IL1R2, SQLE, KANSL2, HPX, VARS1, ANLN,
IGF1, EVI2B, CUL5, PNPLA6, TFB1M, PRPF18, CHMP2A, LDLR, LILRB3, C19orf47, RAP1GAP, CD19, GPX7, CELA1, CYB5D2, SCRN2, SLC7A6OS, SYCN, RBBP4, HMBOX1, SRPRA, BIVM, ASPHD2, RNF144B, GPRIN2,
AS3MT, NDST2, NAPRT, BTNL9, TRAF7, TMEM60, WDR26, HMOX2, CCR4, LGR5, EIF3L, MPP4, OGA, CSHL1, TALDO1, TOR2A, SEPTIN4, ARHGAP21, SERPINA11, PURG, GORASP2, ZFYVE19, DNAJC21, HOXD10, ZNRD2,
PDXK, HMX1, MIB2, FRS3, DECR1, EML6, FGL2, RBM38, ACSL1, GAB1, OR2C1, PFDN5, ZDHHC21, ZNF189, PCOLCE, HDAC11, GNB1L, MBD5, IGSF5, SYS1, RNF224, WDR72, BSN, GPHB5, CDK15,
CDK5RAP1, GKAP1, NLRX1, RCC2, SHE, MTREX, KRT7, OR10J5, TUBB3, NCS1, HDAC5, KRTAP15-1, EPS15, WNT6, LINGO4, ABCB8, MRPS15, CTNNA3, NDUFA2, DBP, ARHGEF1, GPR153, CREM, ADAMTS16, NACC1,
IL4I1, GFRAL, CNTD1, DNAAF2, ATAD3A, LSM1, RASSF7, FKBP3, SUSD2, FAM163A, ATP13A5, GPER1, PSAT1, ELAVL1, UQCR11, SLC16A7, SNX32, PCM1, NKAIN3, ATP6AP1, PIK3AP1, PRELID2, DMAC2L, SLC35G2, TSTD2,
ATP8A1, IQCF1, RNF170, RBM19, CASK, BIRC6, FSD1, MED31, BCORL1, SNRNP35, PLEKHG4, MRPS34, PHB2, HEYL, DNM1L, SNX27, ATRAID, FRMD4B, MAPRE1, KCNJ16, FBN1, KCNRG, EDDM3B, STX16, OR51E1,
COL4A5, RNASE2, LIMA1, TRIM24, HPN, TRAPPC4, SERPINA7, SUOX, KRT4, SUMO1, MAPK9, NALCN, SPATA3, BDNF, MPDU1, BCCIP, MED19, FREM2, ARL2BP, RBP4, SUGP2, PRELID3A, YJU2B, OSR2, ARFIP2,
PRPF3, DYNLT5, HSF2, TSLIG1, UTP14C, PPP1R27, RBBP5, NDRG1, SLC38A5, GABPA, AMPH, MSH3, GTPBP8, HSPA12B, LCA5L, UBL7, THBD, PRDM10, AKR1D1, TMEM150B, PCDHGA2, LETM2, NPHP4, BANF1, PRKCA,
C1orf74, DNMT1, DRAM2, TAF1D, TMEM247, CDKL1, SLC40A1, RASSF2, RHOF, MTRF1L, USH1C, RNF13, SYF2, IRF1, PKD1L1, PRAF2, RTRAF, NSD2, PFN1, BPNT2, MSLN, BLTP1, TPD52L2, MIER2, PRSS50,
CPXM1, SEC16A, DSC2, ALDH5A1, MRFAP1, MED18, LAT, SFT2D2, RPS11, SMARCC2, SAP18, HGS, FLII, MAG, DUSP7, DDX18, DYM, IRF7, PI4K2A, OPALIN, S100A10, THTPA, LEPROT, NECAB2, ANKS4B,
ARHGAP12, KIF12, SMAGP, SULT4A1, DYTN, RALYL, ALDH1L1, SERPINA12, FA2H, VPS35L, FBXL6, FHIT, HGH1, MLST8, BIRC3, MAGEB1, RDX, UBE3C, GPR75, ECHS1, LRRC69, PLA2G4A, CEP250, LRBA, F2RL2,
C16orf78, LIMK2, DAAM2, DAPK3, PPP1R13B, INSR, IL18BP, MOS, LTA4H, C16orf95, RALGDS, SCNN1B, ECH1, MBD2, FDFT1, PCDHB12, FLOT2, APLP1, NCOA4, TCHHL1, TTBK1, SLC38A10, RPL15, ALG1, CUL3,
GREM1, ATP1A2, SOX10, CES4A, MAPK12, DHRS11, TBC1D9B, SLFN5, NCBP1, PGCKA1, PSMB4, DNLZ, GARIN5B, SMTN, FYRD1, NOL9, COL24A1, CYP1A1, DOK5, PRG2, ZNF865, GMNC, ALKBH5, CEP95, PALM2AKAP2,
ZBTB22, ADAM19, PDCD6, KPNA7, ETAA1, ZNF3, TSPAN17, LLGL2, IMPG1, ZNF274, GK2, DBT, PLCXD2, SLC20A1, ZNF879, DAAM1, SH3PXD2A, CPSF2, CCDC81, ABCC5, CEBPA, AOX1, RAB9A, CD80, MEA1,
HAPLN2, ZKSCAN8, TMEM43, NR2C1, C15orf40, SCARB2, FCGR2B, PTOV1, PLIN4, MIER1, IBA57, ALX1, RP9, ELAC2, C2orf42, KIF1A, IQCK, ACSL4, PLA2G2C, LMBR1L, PSMA5, PLA1A, ABHD15, ATP2C2, SLC22A12,
COMMD5, TARS2, GBX2, BUB1, UGT2B17, PCYT2, MRPL13, GLOD4, CETN3, MIXL1, APOB, CMTM5, LPXN, UBA2, ZC3HAV1L, PYCR2, KMT2C, TTC24, CSNK2B, MARF1, HOXC4, SELENOP, PRKD2, PODN, GSTP1,
TOR1A, MEIS3, OSTM1, DLX2, CD46, FAM219B, SESTD1, SLC35B4, DOCK9, SMARCA5, COBLL1, EDARADD, INHBC, NPFFR2, TMPRSS7, HELB, C19orf25, POU4F1, MBNL1, RCBTB2, F7, MOSPD3, GTF3C6, ATP6V1G2, COG4,
MKI67, FAU, PPM1D, SLC2A5, RAP2C, RHBDF1, FAM209B, ABLIM2, CNTLN, HMX3, RAB44, ZIK1, MIS18BP1, CD274, CRTC3, ACSL3, DNAJB9, HIKESHI, MOK, ADAM17, TPH2, TERF2IP, SERINC3, PPY, ZDHHC4,
MAVS, CNGA2, GADD45A, SLC16A6, PNMA3, YPEL5, SLAMF1, PRSS56, PDE8A, MAF1, CXCR2, LRRC42, SERPING1, IDH3G, PDK3, GPR82, AARSD1, LRRC63, HOXA2, CCDC66, PPP1R9B, BCL2L1, HSPE1, CFI, CDA,
AGO3, G3BP2, IGFBP6, KCNA6, PLAC8, PCYT1B, TCAIM, UPF3B, SLC61A1, BRICD5, MIA2, PARVB, CLDN4, FZD8, CD180, SLC38A1, SLC16A12, ACKR4, STARD10, GCNT3, LRAT, TTYH2, AVPR1A, CUL9, LAMC1,
RAB26, SOS2, PTGDR2, RHOG, LMO2, SSR4, IMMP2L, SLC7A5, WNT7A, MTR, C6orf136, ELMO3, CRISP2, MAST4, OXA1L, SLC39A13, FGD4, UBA3, CCDC92, PDHB, PSMA7, DDB2, TDP1, ANKRD11, ANO2,
DNAH14, OR52L1, GNG3, PRR14, CARMIL2, PHLDA1, TRIM27, FBXO32, C12orf43, PLEKHB2, GLRA2, MYF5, SPON2, SPIC, LRPAP1, RCN1, GFUS, PGAP6, SH3BGRL, RNF6, B3GALT1, MCMDC2, CNDP1, UMODL1, ACACA,
HECA, NEFL, BAIAP2L1, OLIG1, OR2V2, PROX2, KCNA2, ACTR3, ARHGAP28, SYTL5, FEM1B, CRELD1, IFFO2, GTSF1, CD164, ATP6AP2, RANBP1, SFRP2, STAB1, DDX11, RRM1, PKD1L2, SEH1L, XPNPEP2, DHRS7C,
H2BC17, TPCN2, IL17RC, SMIM14, STX7, FBXO17, CAV1, TGFB1, MAP7D3, KCNJ8, ARL4A, DHX34, NHERF2, DYDC1, NUP58, SEPHS2, PSMB10, TP63, C14orf180, GPR84, SERP1, ERCC6L, HEMK2, PRKCSH, ADTRP,
UBR4, FAM124B, PIK3C2A, ESPL1, ALOX12, SMOC2, ARHGEF15, UGT2A3, PRSS35, MS4A1, TMC2, NOL12, SPRY3, SSBP1, ASXL3, FLYWCH2, CYTL1, P4HB, RAB11FIP5, NME4, FXYD3, PAQR8, PELI3, DNAJC25, GAMT,
EYA4, SPATA6, DPT, SLCO2A1, ADSS2, TRIM47, PIP5KL1, LRRC8A, CDCA5, SLC22A23, KXD1, RNF145, ENKD1, TTPA, SNX4, DCDC1, TEX30, AGPAT4, JUNB, POLG, LCN9, TAAR6, C11orf24, CRYBB1, SSC4D,
FBLIM1, CASKIN1, CCNB2, RINT1, MEGF8, MITF, OGFOD3, MNS1, PLEKHG3, LRFN3, GALNTL5, LRTM1, OAS2, CCNG1, NPM3, FH, PPOX, KRT28, SACK1D, MAP7, POU2AF1, POU4F3, PARP12, CBY1, RCAN1,
LAMB2, CXCL3, HAX1, PHF7, SHH, OR6F1, MMP23B, RRH, KRT17, FBXL7, BYSL, ELOC, HMGB4, DCAF8, RRP15, CRTAP, WNT9A, IL20RA, NDUFS6, FANCE, TDRD7, SEC16B, ADAT2, OR10Q1, MORN3,
TXNRD2, KCNK4, CWC22, CCDC169-SOHLH2, SERPINA10, RBM18, IL6R, SH2D6, CCS, MLXIPL, SYCE2, RHOA, TAS1R3, TP53, PFKFB1, FHL5, ZCWPW1, BAHCC1, KIF27, RPL23, TGDS, GRAP2, BID, LPCAT2, KDM6A,
MYBL2, PGM1, TSSK3, SLC16A4, LCTL, CASP8AP2, ZNF503, MMP3, TBC1D12, LOX, SYN1, TOMM22, FOXH1, MSN, GAS2L3, GOLGA5, WEE2, WIPF1, GNAZ, CDC50A, DBX2, CLCC1, UCK1, PWP1, RPP21,
HCN4, CD96, CLDN18, PLPP5, MRPS18C, OSBP, GUCY2D, GGCT, LTC4S, KLF7, OR5J2, SECISBP2L, PREB, HOXC12, PRDM5, TRPC7, NPRL3, RNF185, PSMD1, CAMSAP3, LONP2, ACADS, CIDEB, SMURF2, KAT2A,
GPR142, TGFBR3, ADAM15, GPAM, RBM47, ENO1, CLASP1, FN1, SLC7A2, TNNT3, COXFA4, INPP5F, SMIM12, METTL21A, OR6K2, NOC3L, TAS2R4, HOXD8, DPH7, FASLG, HOGA1, ADAMTSL1, SMAD1, POLQ, SLC25A42,
TIMM44, ISOC1, ZSWIM7, FHAD1, HNRNPA2B1, PAG1, AGPAT2, SETBP1, CASTOR2, YTHDF1, FSD2, TMEM184B, SIRT3, PPP2R5E, IK, MGP, CNTRL, HEATR6, SLC18A1, SMPD2, FSHB, NFATC3, MOG, ASPA, GAN,
IMPA2, ELF4, GPRC6A, PRDX6, F3, SZRD1, BEND3, FCGBP, EPB41L5, KCTD19, VRTN, C1GALT1C1, RAB39A, VIT, AFF1, OCM, PRPF4, SUCLG1, RIC3, AAR2, PDGFRL, DENND4B, PLA2R1, PIM3, MCM6,
MICALL2, LEP, COX11, CIAO3, RHOT1, HDAC3, FMN1, PHEX, BRD8, ZBTB11, RBM34, HDGFL2, ZNF628, LAMP1, OR52J3, SELENON, BLTP3A, NADK2, OR8D4, RND1, ATP1B4, CHURC1, AWAT1, C9orf43, TTC29,
SYT13, VPS18, FRMPD1, KCTD5, RGS7, HES5, BCL2L12, EXOSC2, SFRP1, PQBP1, TATDN2, SLAMF9, P2RY13, THUMPD2, TUBD1, FXYD4, HNF1A, CCDC169, GALE, ICAM1, LSM14B, CASP2, UBE2O, TBPL2, MAGEE1,
GRK3, GAB3, SCN4A, RUSC1, APOBEC4, TNS2, WASHC4, PPP2R3C, CCL5, TTLL6, SAPCD2, CFAP107, ALDH1L2, C8orf33, ZC2HC1C, RB1CC1, CA2, GRIN3B, NUDCD2, RPRD1A, PKHD1L1, WDR55, FIGNL1, PCDHAC2, NADSYN1,
MSH6, FSHR, AKNAD1, BPHL, TMEM171, SYCE3, ZC3H11D, BCKDK, CPLANE1, BRCA1, HDLBP, RBKS, KAZN, AMZ1, FAM76B, ISCA2, TRIB3, DAZAP2, GFAP, APBB3, SIN3B, ELAVL2, CCDC25, TSPEAR, RPL27,
GOLPH3L, FAM162A, KNSTRN, PTS, PARP14, G3BP1, DYNLL1, PEA15, EGF, MMEL1, NXPH1, ARPC1B, CDYL2, RASGRP3, YARS2, DEGS2, PCSK2, HES7, RTL4, ETNK1, ALDH1A2, INSM2, SLC25A24, CRACR2B, NUF2,
GPR179, GSTO1, KRT6B, PCDHGA6, C21orf91, LY9, AKAP12, TNNI1, COPB2, HNRNPAB, AIFM2, SMPDL3B, STK38L, MEX3A, SLCO6A1, MRGPRX4, METTL21C, DTYMK, TRIM39, KLF11, SPACA9, SCN2B, TMEM25, RIIAD1, NPDC1,
UTP14A, ZNF623, PGK1, SHB, FASTKD2, IL13RA1, IRGM, ABHD14A, CHPF2, JADE1, SDCBP2, RTL8C, TAS2R39, GBP7, GP6, TGFB1I1, FMC1, RETN, CCDC34, NSUN3, SHQ1, KDM8, SNX30, ARRDC2, BRD3,
CCNJ, LOC101929469, BANF2, SRP72, MND1, CCM2, FILIP1L, AHSG, ADAT1, CRTAC1, MEP1B, BACE1, ZNF513, MANBAL, THAP1, TAFAZZIN, PNPLA5, CRH, TMEM40, HAL, PHAF1, GLTP, GPN2, ABHD11, OR52D1,
TBCD, C3, C8B, C1orf50, FSIP1, COMMD2, EIF3J, CFAP68, GRXCR2, MYH13, GEMIN5, SH2D7, USP49, PLD5, NINL, ACMSD, KHDC4, PDGFRB, TIGAR, TAF6, DDC, SERPINB1, CHST4, USP21, RPS6KA6,
C1orf53, TNNI3, GNGT1, ADI1, ACLY, NFATC2IP, CEACAM20, RSPH6A, LRP2, FBXL20, SCEL, TSHZ1, KIRREL2, MAP3K13, SKIC3, TLR2, LIMK1, ENDOD1, SCAP, CLDN9, KCNG1, CXCR1, DCUN1D4, NOP56, CCDC8,
NSDHL, RPL13A, LYPLA1, TBC1D25, PIEZO1, CCL28, PAICS, RSPH3, ARHGEF12, PGAP4, RALY, CFAP300, STK36, APOA1, OAS1, RHOB, CD48, PIN4, ERCC4, OR52I2, COA4, FTO, ETNK2, PDK4, SERPINI1,
SGCB, PDCD1LG2, RYR3, STIM1, NEXN, C19orf18, CEP164, MYRFL, DPYD, PABPC1, RPP30, SPEN, ADCY2, TAAR2, RIOK1, ZNF488, TCEAL7, KCNE4, PLPPR5, MTCH2, SMC5, RCAN3, LRRC34, GALC, TMEM219,
COL1A1, GYS1, NUCB2, ZBTB7C, RPUSD1, MC4R, AARD, RAMP2, FOXK2, ORC3, OPA3, PKD2L2, TMEM204, BRAF, EPC1, ADM, ARL15, COMMD10, WDR76, AOAH, LYPD4, PSMD7, GABARAP, TNIP3, NPTX1,
SETD7, CACNA1S, CREBL2, MYOT, KGD4, PANX3, GPX8, CAMSAP2, UGT2B28, UPF1, ADGRF4, CCL4, BLTP2, REG1B, CTRB2, CCL22, CYP2E1, S100G, CD84, CRY2, UBE2D2, CFH, PRUNE2, SLC20A2, KCP,
STPG4, L3HYPDH, KCTD21, POLD2, C5orf46, PFKM, CEL, TSACC, PATL2, MPI, WIPI2, SLC14A2, RBFA, DGCR2, SLC10A5, FCHO2, UTP15, PELI2
